Organism: Homo sapiens
Source: DisGeNET, all sources
Class: Neoplastic Process

Score 0.3 or more (4):
CTNNB1, MUTYH, OVOL1, OVOL2

Score 0.1 to 0.3 (3):
APC, KEAP1, DICER1

Score below 0.1, mostly text-mined (17):
- LEF1 (lymphoid enhancer binding factor 1)
- AR (androgen receptor)
- CCND1 (cyclin D1)
- BCL2 (BCL2 apoptosis regulator)
- BMP2 (bone morphogenetic protein 2)
- CASP3 (caspase 3)
- CDH17 (cadherin 17)
- H2AX (H2A.X variant histone)
- LMNA (lamin A/C)
- SDC1 (syndecan 1)
- SPP1 (secreted phosphoprotein 1)
- TCHH (trichohyalin)
- SATB2 (SATB homeobox 2)
- CASP14 (caspase 14)
- GREM1 (gremlin 1, DAN family BMP antagonist)
- LGR6 (leucine rich repeat containing G protein-coupled receptor 6)
- PTCHD3 (patched domain containing 3 (gene/pseudogene))

Disease: Pilomatrixoma
UMLS: C0206711
